# abolished mRNA splicing, via spliceosome

Organism: Schizosaccharomyces pombe
Source: PomBase single-locus phenotype annotations

A cellular process phenotype observed in the vegetative growth phase of the life cycle in which the occurrence of mRNA splicing via the spliceosome is abolished.

Genes whose perturbation gives this phenotype (5):
- prp4 (serine/threonine protein kinase Prp4): prp4-73 (amino_acid_mutation, Not assayed or wild type, gel electrophoresis) PMID:10545451
- rna14 (cleavage and polyadenylation specificity factor complex subunit Rna14): rna14-11 (amino_acid_mutation, Not assayed or wild type, gel electrophoresis) PMID:27350684
- prp1 (U4/U6-U5 snRNP complex subunit Prp1): prp1-4 (amino_acid_mutation, Not assayed or wild type, gel electrophoresis) PMID:11350031
- prp10 (U2 snRNP-associated protein SF3B1): prp10-1 (amino_acid_mutation, Not assayed or wild type, gel electrophoresis) PMID:11350031
- prp2 (U2 small nuclear RNA auxiliary factor small subunit, U2AF-59): mis11-453 (amino_acid_mutation, Not assayed or wild type, gel electrophoresis) PMID:11350031; prp2-2 (amino_acid_mutation, Not assayed or wild type, gel electrophoresis) PMID:11350031; prp2-C387Y (amino_acid_mutation, Not assayed or wild type, gel electrophoresis) PMID:11350031

Identifier: FYPO:0003602
Synonyms: abolished mRNA splicing, via spliceosome during vegetative growth; abolished nuclear mRNA splicing, via spliceosome; mRNA splicing via spliceosome abolished
Parent terms: is a abnormal mRNA splicing, via spliceosome
